Therapeutic Target Database, patented-recorded target

Drugs by highest clinical status
Patented: SCHEMBL16322760 (inhibitor); SCHEMBL17766424 (inhibitor); SCHEMBL16365841 (inhibitor)
Investigative: PMID24900824C2-1-1 (inhibitor); PMID24900824C2-13-1 (inhibitor); PMID24900824C2-3-1 (inhibitor); PMID24900824C2-3-2 (inhibitor)

Function: Has a key role in the assembly of checkpoint proteins at the kinetochore, being required for the subsequent localization of CENPF, BUB1B, CENPE and MAD2L1. Required for the kinetochore localization of PLK1. Required for centromeric enrichment of AUKRB in prometaphase. Plays an important role in defining SGO1 localization and thereby affects sister chromatid cohesion. Acts as a substrate for anaphase-promoting complex or cyclosome (APC/C) in complex with its activator CDH1 (APC/C-Cdh1). Necessary for ensuring proper chromosome segregation and binding to BUB3 is essential for this function. Can regulate chromosome segregation in a kinetochore-independent manner. Can phosphorylate BUB3. The BUB1-BUB3 complex plays a role in the inhibition of APC/C when spindle-assembly checkpoint is activated and inhibits the ubiquitin ligase activity of APC/C by phosphorylating its activator CDC20. This complex can also phosphorylate MAD1L1. Kinase activity is essential for inhibition of APC/CCDC20 and for chromosome alignment but does not play a major role in the spindle-assembly checkpoint activity. Mediates cell death in response to chromosome missegregation and acts to suppress spontaneous tumorigenesis. Serine/threonine-protein kinase that performs 2 crucial functions during mitosis: it is essential for spindle-assembly checkpoint signaling and for correct chromosome alignment.
EC number: EC 2.7.11.1
Class: Kinase
Synonyms: hBUB1; Mitotic checkpoint serine/threonine-protein kinase BUB1; BUB1L; BUB1A
Gene: BUB1
Target: BUB1 mitotic checkpoint serine/threonine kinase (BUB1)
